# phospholipase D activity (GO:0004630)

Organism: Rattus norvegicus
Source: miEAA, GO Annotations indirect mature

microRNAs (5):
- rno-let-7d-5p
- rno-miR-494-3p
- rno-miR-29b-1-5p
- rno-let-7e-5p
- rno-let-7a-5p
